microRNA set: positive regulation of organ growth (GO:0046622)
Species: Mus musculus
Database: miEAA, GO Annotations indirect mature

microRNAs (46):
mmu-let-7b-5p, mmu-miR-101a-3p, mmu-miR-1187, mmu-miR-1198-5p, mmu-miR-122-5p, mmu-miR-124-5p, mmu-miR-125b-5p, mmu-miR-141-3p, mmu-miR-149-5p, mmu-miR-150-5p, mmu-miR-155-5p, mmu-miR-181a-5p, mmu-miR-182-5p, mmu-miR-1839-5p, mmu-miR-199a-3p, mmu-miR-200a-3p, mmu-miR-214-3p, mmu-miR-24-3p, mmu-miR-298-5p, mmu-miR-29b-1-5p, mmu-miR-30e-5p, mmu-miR-324-5p, mmu-miR-326-3p, mmu-miR-342-5p, mmu-miR-375-3p,
mmu-miR-425-5p, mmu-miR-448-3p, mmu-miR-466a-5p, mmu-miR-466d-5p, mmu-miR-466e-5p, mmu-miR-466h-5p, mmu-miR-466i-5p, mmu-miR-466j, mmu-miR-466k, mmu-miR-466l-5p, mmu-miR-466m-5p, mmu-miR-466n-5p, mmu-miR-466p-5p, mmu-miR-484, mmu-miR-511-3p, mmu-miR-615-5p, mmu-miR-669i, mmu-miR-669j, mmu-miR-669m-5p, mmu-miR-709, mmu-miR-9-5p
